# BL4508 (SMARCAD1)

Organism: Homo sapiens
Source: Harmonizome dataset NURSA Protein Complexes
Set type: protein complex
Association: protein-protein complex associations by identification of protein in complex recovered using IP-MS
Measurement: protein complex by immuno-precipitation followed by mass spectrometry

Genes (128):
- ACTB (actin beta)
- ACTBL2 (actin beta like 2)
- ACTC1 (actin alpha cardiac muscle 1)
- ANAPC4 (anaphase promoting complex subunit 4)
- ANXA2 (annexin A2)
- ATAD2B (ATPase family AAA domain containing 2B)
- CCAR2 (cell cycle and apoptosis regulator 2)
- CDSN (corneodesmosin)
- CLASP1 (cytoplasmic linker associated protein 1)
- COPZ1 (coat protein complex I subunit zeta 1)
- CSTA (cystatin A)
- DCD (dermcidin)
- DDB1 (damage specific DNA binding protein 1)
- DDX17 (DEAD-box helicase 17)
- DDX5 (DEAD-box helicase 5)
- DDX50 (DExD-box helicase 50)
- DHX9 (DExH-box helicase 9)
- DSG1 (desmoglein 1)
- DSP (desmoplakin)
- EEF1A1 (eukaryotic translation elongation factor 1 alpha 1)
- EEF1A2 (eukaryotic translation elongation factor 1 alpha 2)
- EEF1D (eukaryotic translation elongation factor 1 delta)
- EIF2S1 (eukaryotic translation initiation factor 2 subunit alpha)
- EIF4A2 (eukaryotic translation initiation factor 4A2)
- ELAVL1 (ELAV like RNA binding protein 1)
- ELOB (elongin B)
- EPRS1 (glutamyl-prolyl-tRNA synthetase 1)
- FASN (fatty acid synthase)
- FEN1 (flap structure-specific endonuclease 1)
- FLG2 (filaggrin 2)
- GAPDH (glyceraldehyde-3-phosphate dehydrogenase)
- GTF2I (general transcription factor IIi)
- H1-1 (H1.1 linker histone, cluster member)
- H1-10 (H1.10 linker histone)
- H1-3 (H1.3 linker histone, cluster member)
- H2AC8 (H2A clustered histone 8)
- H2BC10 (H2B clustered histone 10)
- HDAC1 (histone deacetylase 1)
- HNRNPH2 (heterogeneous nuclear ribonucleoprotein H2)
- HNRNPK (heterogeneous nuclear ribonucleoprotein K)
- HNRNPM (heterogeneous nuclear ribonucleoprotein M)
- HNRNPU (heterogeneous nuclear ribonucleoprotein U)
- HRNR (hornerin)
- HSP90AA1 (heat shock protein 90 alpha family class A member 1)
- HSP90AB1 (heat shock protein 90 alpha family class B member 1)
- HSP90B1 (heat shock protein 90 beta family member 1)
- HSPA1B (heat shock protein family A (Hsp70) member 1B)
- HSPA1L (heat shock protein family A (Hsp70) member 1 like)
- HSPA5 (heat shock protein family A (Hsp70) member 5)
- HSPA6 (heat shock protein family A (Hsp70) member 6)
- HSPA8 (heat shock protein family A (Hsp70) member 8)
- HSPB1 (heat shock protein family B (small) member 1)
- JUP (junction plakoglobin)
- KARS1 (lysyl-tRNA synthetase 1)
- KPNB1 (karyopherin subunit beta 1)
- KPRP (keratinocyte proline rich protein)
- LDHA (lactate dehydrogenase A)
- LMNA (lamin A/C)
- LRRC10 (leucine rich repeat containing 10)
- LRRC8B (leucine rich repeat containing 8 VRAC subunit B)
- MATR3 (matrin 3)
- MMAB (metabolism of cobalamin associated B)
- MOB1A (MOB kinase activator 1A)
- MYH9 (myosin heavy chain 9)
- MYL12A (myosin light chain 12A)
- NAT10 (N-acetyltransferase 10)
- NDRG1 (N-myc downstream regulated 1)
- NPM1 (nucleophosmin 1)
- NUCLEOLIN (nucleolin multifunctional protein)
- NUMA1 (nuclear mitotic apparatus protein 1)
- PCBP1 (poly(rC) binding protein 1)
- PCBP2 (poly(rC) binding protein 2)
- PHB2 (prohibitin 2)
- PRDX1 (peroxiredoxin 1)
- PRDX2 (peroxiredoxin 2)
- PSME3 (proteasome activator subunit 3)
- PSME4 (proteasome activator subunit 4)
- PTBP1 (polypyrimidine tract binding protein 1)
- RARS1 (arginyl-tRNA synthetase 1)
- RBMXL1 (RBMX like 1)
- RGSL1 (regulator of G protein signaling like 1)
- RPL10A (ribosomal protein L10a)
- RPL11 (ribosomal protein L11)
- RPL13 (ribosomal protein L13)
- RPL18 (ribosomal protein L18)
- RPL22 (ribosomal protein L22)
- RPL23 (ribosomal protein L23)
- RPL23A (ribosomal protein L23a)
- RPL26L1 (ribosomal protein L26 like 1)
- RPL27 (ribosomal protein L27)
- RPL27A (ribosomal protein L27a)
- RPL29 (ribosomal protein L29)
- RPL3 (ribosomal protein L3)
- RPL35 (ribosomal protein L35)
- RPL7 (ribosomal protein L7)
- RPL7A (ribosomal protein L7a)
- RPL8 (ribosomal protein L8)
- RPLP0 (ribosomal protein lateral stalk subunit P0)
- RPLP1 (ribosomal protein lateral stalk subunit P1)
- RPLP2 (ribosomal protein lateral stalk subunit P2)
- RPS16 (ribosomal protein S16)
- RPS2 (ribosomal protein S2)
- RPS23 (ribosomal protein S23)
- RPS24 (ribosomal protein S24)
- RPS27A (ribosomal protein S27a)
- RPS4Y1 (ribosomal protein S4 Y-linked 1)
- RPS7 (ribosomal protein S7)
- RPS8 (ribosomal protein S8)
- RUVBL1 (RuvB like AAA ATPase 1)
- RUVBL2 (RuvB like AAA ATPase 2)
- SMARCAD1 (SNF2 related chromatin remodeling ATPase with DExD box 1)
- SMARCB1 (SWI/SNF related BAF chromatin remodeling complex subunit B1)
- SRP14 (signal recognition particle 14)
- TANC2 (tetratricopeptide repeat, ankyrin repeat and coiled-coil containing 2)
- TARDBP (TAR DNA binding protein)
- TOP2A (DNA topoisomerase II alpha)
- TOP2B (DNA topoisomerase II beta)
- TRIM28 (tripartite motif containing 28)
- TRIP13 (thyroid hormone receptor interactor 13)
- TUBA1B (tubulin alpha 1b)
- TUBA3E (tubulin alpha 3e)
- TUBB (tubulin beta class I)
- TUBB4B (tubulin beta 4B class IVb)
- U2AF1 (U2 small nuclear RNA auxiliary factor 1)
- VIM (vimentin)
- WASL (WASP like actin nucleation promoting factor)
- ZNF502 (zinc finger protein 502)
- ZNF532 (zinc finger protein 532)
